Transcription factor: GSC2 (goosecoid homeobox 2)
Species: Homo sapiens
Database: ChEA3 tissue library, brain
Content: genes co-expressed with the factor in samples of this tissue

Co-expressed genes (300):
RP11-666A20.3 GBA3 UBTFL2 C2orf78 RP11-599B13.9 BX842568.1 CTD-2134P3.2 ERICH4 MIOXP1 DNAJB8 PAGE4 ABHD17AP6 STAT4 TAAR3P TRPV4 TRIM17 INS-IGF2 FATE1 NRADDP IRF5P1 RP11-353N4.5 RP11-20I23.1 RP11-57B24.2 TRGVB DUSP13B
RPS16P5 NR0B2 KCNK13 BTN1A1 NLRP6 CTD-2521M24.10 RPL39P40 OR2L9P OR1L1 ESRP2 DEPDC4 NDUFB4P3 PNLIPRP2 CYCSP10 RP11-134E15.1 RP11-454L9.2 CLDN2 RPL23AP23 CTD-2062O1.1 SLC26A9 MINDY3 PLA1A RP11-101P17.15 RP11-1059L18.1 AC079325.5
POU5F1P7 TEAD3 LKAAEAR1 RP11-328L11.1 UGT1A3 RP11-953B20.2 RP11-674E16.1 C3orf22 DMRT1 TNFRSF4 OR5E1P TBC1D28 CLK4 TUBAP4 RP11-336F14.1 NFIL3 CGB5 TNFRSF18 GUCY2F PPIE RP11-131O15.2 TMEM237 SKIC8 P2RY6 LGALS2
YPEL5P3 TAS2R20 LRRC18 RP11-302K17.4 RP4-639J15.2 RP11-536C10.12 RP11-15J10.1 CTD-2037K23.1 SMYD1 NBPF8 RPS16P8 FYB2 RP11-192H23.4 CATSPER1 ATP5PBP1 TMEM204 ITLN1 RBM14-RBM4 VRK1 RP11-317B17.3 WFDC6 COX5BP6 LAT2 NDUFAF5 PRR13P2
PSMD7P1 CLCA1 ABCB4 SPMIP2 PYDC1 ANO7L1 DDOST RPL21P38 ANKRD26P1 OR2L6P ZNF488 CH507-9B2.1 KLK13 AC092642.1 DNAH17 GJB1 CLEC4F RNF6P1 SELPLG CALHM1 ETFA LAMTOR4 AC068538.2 CDH23 PYCARD
CTD-2104P17.1 RP11-665C16.9 LDHD RP11-562I5.1 OTX1 RP11-139K1.2 NHP2 TRAPPC2 CEACAM20 RP11-20I6.1 KRT4 CKS1BP3 DENND4B PLXDC1 SYS1-DBNDD2 CDC42P5 SRP72P2 RHOQP3 COLEC10 KLF4P1 PKP3 KRT13 HIF1AN PNMA6B TPGS1
PSAT1P4 LSM10 RAB2B CCL25 GDI2P2 AC006538.4 ADAMTS6 ASIC4 PPOX CICP20 HTR1E ZNF814 FRMPD2B FIS1 RP11-102M11.1 SPINK4 PVRIG LILRA1 SLC9A2 KHK ASNSP6 TMEM198B PRAMENP GPR4 RP11-163O19.8
HERPUD2 RP4-560B9.4 SLC13A2 TMC6 TSPAN15 CTD-3236F5.1 PAQR4 OR7E66P GPR171 TOR4A FOSL1P1 RPL5P24 FOXN4 PDLIM7 POLR2H REG4 CATSPER2P1 CYLC2 PSCA INSL6 ICAM2 SUGT1P2 SMOX ENKD1 RNASE1
CHMP4C TCL1A GPR62 MTHFD1P1 GIMAP7 NDUFB8 SERINC4 P2RX6P OTX2 EFHC1 TAS2R14 OR1AB1P RP11-346J10.3 MPIG6B AC006026.9 TACR1 RNF10 EP400 TFF1 KB-67B5.12 SUCLG2P4 PTPRC CSE1L WNT9B LDLRAP1
CH507-9B2.3 SEMA3B KLHDC8B MRPS26 NUP85 CDK5RAP3 CTC-559E9.13 RASIP1 PGAM1P5 NUDT17 HNRNPA1P3 TPRA1 CH17-13I23.3 CYTH2 NTSR2 RAMP1 ISL2 MYLIP SYDE2 CBLB COPE PLA2G4C TEX29 PGAP2 RP11-81A22.5
SPA17 UBXN10 CMKLR1 HPN ZNF750 SLC13A3 CERS4 FBXO16 GTF3A TMEM14B MZF1 FAM229A FPR1 EBNA1BP2 S100A3 GAPDHP33 TSEN54 FOXS1 RNF135 CABYR IFT88 PTPRCAP SFTPC ZXDC ADAMTSL2
ZNF526 MTCYBP14 KCNE3 HEPN1 RP13-198D9.4 FBP1 P2RY2 ABHD16A RELT BCHE DHCR7 GANC RP11-72B4.2 ARHGAP32 GPR39 BPIFB1 ATP6V0A4 TNFRSF6B VAV3 BCL2L2-PABPN1 DZIP1L CD38 TAS2R64P GPATCH1 RP11-548K12.6
